# uaf-1

Organism: Caenorhabditis elegans
Source: WormEnrichr library PPI Hubs BioGRID 2018
Set type: interaction partners of the named gene

Genes (11):
asp-2, chc-1, F29G9.7, hsp-90, mel-11, mig-15, sec-16A.1, teg-1, thum-1, uaf-2, zfp-3
